microRNA set: Snca
Species: Mus musculus
Database: miEAA, miRTarBase mature

microRNAs (3):
- mmu-miR-7a-2-3p
- mmu-miR-21a-3p
- mmu-miR-7a-1-3p
